SMC1A (structural maintenance of chromosomes 1A) (part 2 of 4)
Homo sapiens, TFLink, small- and large-scale evidence

Targets, continued:
SYT5, PEMT, STRIP2, IL10RB, DHX8, SPECC1, CHD9, ZNF750, AASDHPPT, FAM193B, ADD2, SUOX, CHMP3, MAST3, ZDHHC8, COMMD9, SRP68, ST3GAL5, HACD4, KCNQ5, CDK17, APBB1IP, ALS2CL, PRR16, ZNF785,
DIPK1A, TRPC7, EXOG, PUF60, USP36, PTGR1, GTPBP10, FAN1, ARTN, CTXN2, RINL, MKI67, AIFM1, SLC33A1, HMGCS1, COG2, CFAP263, EMC7, RPP38, IMPG1, PKN2, ARL6IP5, INSM2, COMMD5, MDH1,
ERCC1, MATN1, TRAPPC4, OARD1, CD2BP2, TRAM2, DMAC2, HDDC3, MAP3K5, ADRA1A, STYK1, DLGAP3, CEP128, CREM, CAPRIN1, PRF1, SEL1L3, MADD, PYURF, R3HCC1L, JMJD4, NXPH1, RIPK1, TNFRSF10A, PRRG4,
DLEU1, MFN1, JMJD7, CTPS1, ATAD2B, PDZK1IP1, VGLL2, SPATA24, ADARB1, RPS28, TFE3, MST1R, PTPRM, COPS3, ST3GAL2, ATP2B1, GRPR, TRAV12-2, CCHCR1, DNASE2, SMC1B, CES4A, DNAAF5, ZNF425, LYL1,
MMP7, DEMA1, NAIF1, RORA, POLR3A, UTS2B, C22orf46P, RDH11, PSG8, NUDCD2, C2orf15, GALNTL5, UBXN10, PIP4P2, LETMD1, KIF15, RNMT, KHDC1, VPS13C, PHGDH, PARP2, IQCM, CLTCL1, GCSH, PIERCE2,
ZNF224, ULBP1, BUD23, NTF4, CDK12, RSL24D1, KIF5B, METTL25B, HS6ST3, TIPIN, LRRC59, ANKRD20A3P, NAP1L4, ARHGEF33, PPM1A, ZNF232, ZNF404, SLC43A1, DDX20, EPO, CNDP1, PCSK5, CYP39A1, ZNF608, DUSP11,
MRPL23, HRH1, WDR91, KIR3DX1, CDHR3, MFSD2A, WIF1, ZNF460, DHCR7, TSHR, GBP5, GARS1, CLEC12A, C10orf90, APC2, LEKR1, ANO6, SGF29, PHKG2, RRP1, RPEL1, PROSER2, SLC35F5, LMNB2, MAP7D2,
ZNF585A, CLDN14, WASHC5, PCDHB16, RBM28, SMIM14, TRIM16L, SCN1A, MAOA, EID2B, ZSWIM4, TADA2B, ZNF229, RTCA, COA3, FAM110D, TNKS, AK3, RHBDF2, MAGOHB, KCNS2, DBP, FBH1, ZNF804A, SFTPC,
JMJD6, HLA-A, CTNNA1, SUGP1, RIBC1, RELCH, IAH1, DLX3, TNNT3, CST9, PRDM9, POLG, NHSL1, NRBP2, KANSL1, MRTFB, HARS1, TUBB1, LBX2, DOP1B, NEUROD4, YIPF2, CATIP, SEC23A, ALKBH1,
CROT, MSH2, EPHA10, ACADS, SLC30A6, USHBP1, CCNH, NR2C1, CASP4, MAN2A1, DNAJC5G, IL17C, PLAU, CHRNA3, RCN2, SREBF2, MAP3K15, NTHL1, WDR26, ZNF610, NOC3L, HSD17B6, C1orf105, PRIM2, GPR83,
PLB1, RPL12, MYCBP2, TIMP2, GPR148, SERTAD4, CD47, SMARCE1, TMEM64, ZC2HC1A, GRID1, TMEM68, ADGRA2, GPLD1, TRIP11, MYO7A, FAM156A, ZNF25, ARFGAP3, TBK1, ADO, GNPDA2, TMEM108, CLPTM1, TCF12,
ERI3, RPS6KA5, PJVK, EEFSEC, NCK2, LTBP1, SLIT1, ROCK2, ACKR3, ATXN7L3, ZNF680, FAAP20, SLC26A6, WDFY2, KLF13, SRSF7, TEX38, CBX7, MLPH, ACTN3, RAB34, EPS8L2, THADA, CARD8, ZNF91,
TMEM187, TRAV20, ZNF345, BUD13, SMURF2, SLC12A5, REEP6, RAPGEF2, TRAPPC9, PCOLCE2, EML1, PLAG1, SLC13A2, DOT1L, H3C1, WASHC2C, TIE1, DDX47, REEP1, CCDC25, NRN1L, SOCS4, UCHL5, ASXL3, PLCB2,
GNMT, PEX5L, UNC50, ZSCAN21, BRD4, CXXC1, SCAF4, ZFTA, TLN2, ELK3, CYREN, LRRC47, TACR1, IL16, DHRS7, VGF, ETNK1, IL33R, TTPAL, CLDN1, MIP, TRIM58, ADAMTS13, LUZP2, LDHAL6A,
KRIT1, POLK, SVIP, TUBGCP4, MCRIP2, RAB3IP, ZXDC, ANXA4, RANGRF, RAB39A, ITPRIPL2, MTRF1, FGF14, TBCK, PASK, SUN3, EPAS1, PRKCH, PTPRZ1, FAM117B, PABPC1, ATPSCKMT, ACER1, MYNN, HACL1,
SLC25A45, PRRT1, TSPAN1, DMD, EIF3J, PDIA5, ATG5, TARS2, DIO1, FRAT1, LRRC23, FANCA, TSTD1, SAXO6, ATF1, UBE2E1, PCDHGB6, SLCO4A1, SAGE1, PSMD9, SEC31B, SCAMP2, PHF8, DUSP14, TRAJ42,
ARSB, TMX3, LEPROT, SPTLC3, UQCR10, ACTR5, PIP5K1A, CYB5A, PI4KB, SLC9B2, COG8, SLITRK5, CCNI2, LSM7, ENTR1, GDPD4, ANK2, GMPR2, ATCAY, MRPS18A, UNC5B, REEP5, CUL5, TBC1D19, USP20,
PTPN7, SPR, COG3, METAP2, SOBP, MAP4K5, ARHGAP10, LZTFL1, HERC2, CRLF2, ACVR2A, STEAP1, SLC39A13, RTP3, ADCY6, PHF2, NT5C, LIFR, PVRIG, GID4, PARD6G, ACY3, CDK2AP2, ANXA6, CREBBP,
GPR35, SLC45A3, CCDC177, PGAM1, SUMO2, PALMD, ZNF236, TMEM167A, YDJC, GRK4, CPSF1, RBM39, EIPR1, RWDD2A, YBX3, TBC1D30, C1orf53, TJP2, MVD, BICC1, GFPT2, CENPT, PCP4, TFAM, ZMPSTE24,
NUP205, AIDA, H2AC7, LMAN2L, TBC1D14, RAD21, MYD88, SCN2A, RUMY1, FAM237B, GAB2, ABI2, HOXB6, NXPH2, PDK4, DHX30, CRIM1, FAAH, GBP2, TMOD2, VPS4A, ANKRD28, TTI1, ZNF365, FSIP2,
ANKRD2, DPF3, TM2D1, TEX53, CENPX, PRPF19, DHDH, MRI1, C1orf232, ARHGEF1, ZNF569, TAF1, ANKRD62, CLEC12B, ZSWIM9, FLYWCH2, KCTD1, TUBB, PROM2, SAFB2, LLGL2, PRELP, SMCO2, RITA1, TNNI2,
RTKN, STIM2, RFC3, UTP3, MLEC, SCUBE3, MYZAP, RUSC2, MGLL, DHX40, B4GALNT3, GALK1, TRPM3, CMPK1, LRRC9, ATXN10, CSGALNACT1, CETN3, ARL2BP, MECP2, AP2M1, RGS3, UNC79, MARVELD1, FMR1,
ZNF2, EIF4EBP1, POMZP3, BICD2, PPP3R1, ADGRA3, SIPA1L1, RNF144B, ID2, ACSM1, ARHGEF10L, BOP1, ANKRD24, GRWD1, RBBP9, ATF3, MEN1, ANKUB1, DEPDC1, TOMM40L, RIMS2, MAP4K1, PNKP, KIF22, PIK3R1,
SLC20A2, NEO1, RTEL1, CORO6, MT2A, NDUFS4, SPOP, BOK, ZBED5, PRR5, PHLDB2, PNISR, VPS25, FLNC, RPUSD4, MDP1, CDIN1, PTGES3, ZCWPW2, TCAF1, RBM5, ZNF621, ANKRD27, TENT5A, DLX6,
POGK, ZNF573, ZPLD1, CAMKMT, PFKFB4, IFRD2, ERCC6L, TMEM70, EIF2S1, UROD, LRMDA, PTGS1, SRGAP2C, TTC29, BABAM2, REXO4, GRHPR, COMMD7, RNPS1, TMEM238, GFPT1, ADRA1D, P3H1, CLK3, EIF1,
IRX6, ETV3, PTPRCAP, NLGN1, MMP11, PTX3, PALB2, TNIK, CLU, GLI1, SPCS3, RHOV, ANTXR1, VWF, PCDHGA3, MRPL44, THOC6, RPLP1, G2E3, IGHV1-24, RPL13, CAAP1, ZNF710, SKIDA1, CNIH4,
ELK4, MTERF2, SUCLG1, C5, ZNF780A, RBMS3, JAM3, PPP2R5B, UAP1L1, TRIM32, RIPK2, SLC6A16, RANBP2, SLC2A5, TSPAN3, QTRT2, TNPO1, SCOC, PLP1, PPT2, MVB12B, TOR2A, DENND1C, PAFAH1B1, MICU3,
WRAP73, SELL, UBE2O, TCP11L1, GPANK1, USP13, MAN1A2, RABL3, SETMAR, DAW1, YBX2, NACA, CHMP2A, CSGALNACT2, CCDC69, PPRC1, MTCL1, JADE3, CGAS, DERA, PAXBP1, CEP170, LMBR1, CCNG2, RASGRP2,
INTS7, UBL7, ZNF485, ABCC12, ADA, PIM1, CEP15, CCDC197, SKP2, NEDD1, ADCY3, KIAA1210, MAPK9, FANCC, ZGPAT, UBXN4, KRTAP5-8, TM4SF1, CCDC140, ERCC6, LYRM9, GTF3C1, FUZ, MAMSTR, FAU,
SIL1, ZNF112, TNFAIP2, SPRY1, PPP2R3C, CCDC97, POLR1C, PDGFRA, B4GALT5, STK33, MTRNR2L1, IKZF5, ARHGAP35, RECQL, DGKQ, CSKMT, RFLNA, PACSIN3, ST6GALNAC3, NCAPG, MCM10, GRIPAP1, GLRX2, LRP3, SLIT3,
OLFM2, MPZL2, RPS12, B3GNT4, CYP2J2, ABCE1, COG1, PIK3CB, MYO10, YWHAZ, CD81, CPLX3, RAB14, RPL7A, PMP22, TOP1, SLC31A2, ARRDC2, TRAV10, TIGD7, BCL6B, FEZF1, SPEG, KCNF1, GORAB,
SZT2, SLC25A25, ADAMTS9, TMEM250, ZNF654, ATP6V0A2, DNM1L, OPLAH, CD1D, PCDHGA11, ST3GAL3, SH3PXD2A, PREPL, MED13L, CD53, FN3KRP, CACNA2D1, LINGO1, UBN1, DUSP3, SMARCD3, PRR15L, DUSP10, RIT1, ZNF790,
ATP5F1C, FAM193A, PCDHB5, RPS7, GPSM2, RXYLT1, TDH, ANGPT1, DOCK10, SRPRB, IRF2BP2, CHRNA10, CEP76, UBA1, KIAA1958, PELP1, VEPH1, PPCS, IER2, MAML3, PYROXD1, TRIM67, SCAPER, CALHM3, AXIN2,
COX14, LSM5, HOMER2, RFT1, TTC39C, SLU7, GLI3, BCL2, IGHV1-3, TGS1, ZCCHC12, ARHGAP18, COQ10A, TIPE3, ARHGEF2, CCN6, RBBP8NL, CTNND1, HNRNPUL1, TBXAS1, ZNF706, PUM2, ELMOD2, ZNF582, ZNF707,
EIF4B, SGTA, PTDSS2, WHRN, ZC2HC1C, NUDCD3, AIPL1, HOGA1, KRT222, H2AZ1, PCDHGA1, CAPN7, DIAPH3, ZNF44, MAML2, C1QL4, SLC25A23, H6PD, MAEL, NEURL3, ELP6, RNF128, MYO7B, EPHA5, CEP350,
MPDU1, CENPM, POLR1A, RPS19BP1, HNRNPH1, TMEM54, TMEM243, MPC2, ARHGAP33, PNPLA6, THSD1, PARP10, TRIOBP, MYL9, TIFA, DNAJB13, HMGA2, CHST11, CNTNAP2, CAMSAP2, RNPEP, FIGN, SCGB2A1, SFSWAP, TRPC1,
C18orf21, ATP1B1, PEDS1, TRA2A, ZNF239, PLPP5, INTS3, ZNF831, ITGAE, TRMU, ARMH1, POLR2B, ZNF431, SH3BGRL, TMEM39A, PTPN6, LRRC74B, POP7, TMEM121, LIN7C, GPR37L1, ST3GAL6, GMEB2, PTPN23, IRS2,
ETFB, PPP1R3D, MCFD2, IPO5, PREX1, SUV39H2, SMTN, APOBEC1, WDR55, SMG5, KDM3A, TGOLN2, TMOD3, ELMO1, FYRD1, TAGLN, DNAJA1, MTMR10, TCOF1, REX1BD, TJP1, ATXN7, MOB4, CCDC167, KDM7A,
MAT2B, TAF4B, GNG5, MSX1, TOMM6, USP8, RBM45, GJB2, ULK3, DYNC2H1, PHF20, FAM199X, TFAP2A, GCAT, CGB2, MELTF, MIS18BP1, RGMB, ADHFE1, BBS7, MPV17L2, CENPO, PLCXD2, ZNF79, CFAP418,
LRRC52, SAR1A, POU2AF3, MRPL36, DHRSX, AWAT2, L2HGDH, OSBP2, NCAM1, CLK4, WNT7B, SPP1, CCR7, ZFP30, KMT2C, MPND, AQP6, GDAP1, PUS1, RCBTB2, NKAIN1, ENSA, CNTN1, HNRNPDL, DNALI1,
SH3BP1, FLNB, CENPP, GTSE1, ARFGEF2, EIF2A, TESC, ANKRD34A, PHYHIP, ZNF700, KIF26B, ABHD1, USP3, ZIK1, BRSK2, CEACAM5, CSNK1G2, PEDS1-UBE2V1, TMEM11, KYAT1, KSR1, EIF4G1, DTL, SRRM1, FUCA2,
HAUS8, TFRC, MCM4, ISG20, BMPR2, ZDHHC6, MRPL24, NDUFAF4, CCAR1, TGFB3, SARNP, TBC1D5, RAP1B, ERLIN1, POLRMT, CCL24, CTNND2, TTLL13, SASS6, PRSS56, ZBTB3, YY1, ZFAND6, APBB3, CFAP46,
JCAD, C1orf198, FDXR, PCDHGA6, FNIP2, ZNF587B, ZNF133, CD40, OXR1, ZNF385D, BTG2, TAMALIN, HDIP1, AKAP8L, ACADL, ADGRF1, CELF1, ARMC1, IQGAP3, OSMR, RHOU, TYW1B, SERP1, CD276, ZNF420,
SLITRK6, ABHD3, MRM3, PI3, SLC48A1, BRPF3, MOB3A, PRIM1, ZNF277, ASPH, HDGFL2, HSPB9, CSTF2T, ANKFY1, RHEB, ZNF641, MOV10L1, TBX1, GCNT1, CMTM4, SEMA3F, B4GALT3, PGLYRP2, CLIP1, ALG3,
RPS6KA1, COA4, POLR2E, HTRA2, RTL8C, ORAI1, KLHDC4, FAM171A2, DDX49, MGP, FHOD3, TWIST2, ITFG1, LRRC3, SOX9, RNF24, INTS5, TIMM29, ZNF875, CEP295, FRS3, SLC7A6, CFL2, GNB1, PAIP1,
JAK1, PLEKHA7, WDFY4, C22orf23, LRWD1, GDF6, TRMT11, DLAT, ZFYVE16, SKOR1, SPIRE1, C5orf22, CACNG6, IL7R, ELF1, LSP1, KCNB2, COQ3, SIRT6, MIDN, DNM2, ZNF395, DUT, ARHGAP26, XKR9,
ACVR1, PRDM16, CPD, HIGD1C, HOXA4, NDOR1, TPRG1, RAD9A, RPS16, GPR161, HDLBP, ZNF136, IFT80, GPHRB, CNTN4, LAMA2, SEPTIN1, CNOT12, HS3ST3B1, MTUS1, OVCA2, NFKBIB, LOC100505841, C11orf71, TAB2,
ZNF202, ACAA1, GRAMD1B, PKD1L2, PRKAA1, CCDC181, EMD, SLC6A5, PRMT5, CFAP144, GPA33, SLC14A2, CHSY1, PPM1M, MAD1L1, UBE2F, ZNF490, ZAR1L, BCAP31, TYK2, XPR1, NXNL2, FBXL2, THRB, NDUFAB1,
PGM3, PSME4, PDHA1, RCOR1, SVOPL, SLC25A27, DNLZ, RAB37, ACADVL, LOC102723971, DECR1, ECE1, CCNA1, FKBP14, TADA3, ZNF341, LNP1, PHF19, FER, MIA3, AP1S2, SEMA4G, PRPSAP2, KIAA0040, COPG2,
ENPP3, CCDC57, BIRC2, ELN, SLC7A11, NLRC5, OSCP1, TIMP1, HIBADH, CDYL, THOC2, MRM2, TARDBP, ALDH1L2, C12orf60, TTC33, FPGT, MT1F, TBC1D12, RAMP1, WWC3, TRAF2, GPAA1, DDX39A, CORO7,
NPNT, F2R, C2CD2, CAND2, KCTD10, SAE1, SRRM5, SNX17, INO80B, SVOP, RALB, EAPP, CBFA2T3, EIF4E3, EXOSC5, KIF7, SCML4, CDK10, PTPRN, EMC9, FOXRED2, FBXW8, ZNF300, PCARE, ZNF266,
VPS50, CCN3, LCP2, SLC6A17, RGS8, CABLES1, RICTOR, CCDC124, TTC8, PPP4R3A, ADAM29, PPP2R2D, SLC25A39, ZNF853, LZIC, TMEM182, PDRG1, EBNA1BP2, STK17A, MKRN2, KCNJ12, LRBA, BTBD9, LRFN3, DOK3,
MTM1, SLC15A4, MYO18B, NRN1, RNF32, PARD3B, KLRG1, EEIG1, KLRC2, ROR2, NAPA, EIF5A2, NTF3, CEND1, PPP1R12B, NCOR1, FAM218A, TAS1R1, PGGT1B, RAI2, ERLIN2, COX6A1, RDH14, CYGB, GALNT14,
LYN, ATG14, CENPI, CALB2, EDEM2, TDRP, QRICH1, CACTIN, NOTUM, FOXO3, LMTK1, ZNF148, SLAMF6, CYRIB, DLG1, INO80B-WBP1, ZNF474, KATNBL1, SFT2D3, CTH, GCM2, PCF11, NABP2, ZKSCAN1, ZNF550,
RBM10, CIRSR, TRAF3, THEM5, IPO4, PPP2R5C, MRPL14, RBM14, MRPS12, TFPI2, MTX2, NPEPPS, VSTM4, NSG1, RPL18, CD58, HYKK, CENATAC, CT45A1, TMEM203, BCAT2, GFER, PEX11A, PRSS48, CDK14,
PCCA, VIP, PPM1J, EPDR1, LCTL, CACNA2D4, SPATS1, PIBF1, MANBAL, NDUFS8, IL2RB, PMS1, SOCS3, MSMP, DNAJC17, SLC25A12, DAP3, RBM15B, PSMD7, THOC7, TMEM256-PLSCR3, CAGE1, HOXB7, NMT2, EEF1G,
KDF1, IMMP1L, PPID, TCERG1L, EHMT2, SPIDR, TRAPPC5, SLC22A14, SHOC1, BAIAP2L1, DDX55, C12orf71, KCNJ11, TCIRG1, HIPK1, MYL5, NAP1L5, TMEM272, APOBEC3F, MAPK3, ZNF169, TEX35, GATD3B, HNRNPA2B1, SPATA1,
SLC7A9, RNF138, NDUFB6, STUM, ANXA8, RPL8, CCDC74A, CYB5R1, HCK, MAP1LC3A, RSPO2, GON4L, CIC, CPSF3, RBIS, RSL1D1, STARD5, OLFM3, TRAV8-6, CDK4, OGT, ODF2L, SMPDL3A, ATMIN, PRKX,
YIPF6, OSBPL5, COX8A, GLRA3, ANKRD20A1, NXPH3, QARS1, IRF5, IFFO1, PCDHAC1, IL13RA1, DDIT3, FKBP1B, PIGW, PPP4R2, ENTPD4, ERICH3, CDKL3, MAGED2, DIRAS2, SLC35D2, EPS8L1, SRP14, ITPRIPL1, ILF2,
CD274, CDH1, PRELID1, EEF1B2, APBA3, ERLEC1, PCDHB9, ACTL6B, SRSF9, SCNN1B, NFE2L2, SRC, ODAD4, POMK, GPRC5A, WBP2, CDC7, PCNX2, DNER, SIN3A, CEP104, RFX1, BRI3, ZZEF1, NSUN6,
ZNF8, VARS2, UBFD1, RAB31, MX1, ATL3, RXFP3, POMGNT2, FKRP, ACSM4, EPC1, CACNA1C, TMIE, ATF2, UBA6, ADAM12, NTMT2, TMED7, ABR, HJV, TSFM, TULP2, WRNIP1, PRDX4, ATF7-NPFF,
SUPT5H, ANO9, DCAF12, THOC1, FOXK2, UBAP2L, NOTCH2NLA, TMEM256, HS3ST3A1, KCTD5, RETREG2, BBOX1, GOLIM4, PKM, IARS2, ILDR2, ATP4A, GPR107, CC2D2A, TTC16, CAMKK2, ASNS, STRIP1, CERT1, GH2,
RGS6, FLRT3, CYB5R4, ATXN7L1, CYP7B1, ZFC3H1, RTEL1-TNFRSF6B, SREK1IP1, TFEB, NIF3L1, GMFB, SPMIP8, ZNF367, PPIP5K2, GLDN, CSPG4, TLL2, BMAL1, SMAP2, PALD1, ZNF438, ANGEL1, TMEM131, AKR1A1, SEC24C,
CDK2AP1, IGKV6-21, DAND5, RASGRP3, GPATCH11, ETV2, ZNF410, RNF40, CATSPERD, SNUPN, SERPINB1, CDC25A, PHLDA3, FAF1, CMTR1, CIART, TMEM114, SYNE2, HIP1, TTC24, CDC20B, CUL7, ZNF518A, KIAA1549, ADCK5,
ADAMTS1, PIAS3, KLHL22, GTF2H3, BPNT1, RSRC2, SMARCD1, KCNH1, SNRPC, RFX7, FAM78A, UNC45A, SLC36A3, BPTF, DUSP7, KIF5A, BPNT2, PRSS21, TRADD, RSPRY1, MBD4, MAP2K1, RNF122, RASGRF2, CD38,
RTL10, FBLN2, CRYGS, FBXL12, GK2, CELF2, ATAD3B, NR1I2, ZNF280D, AOC2, UBAC1, PXT1, TMEM43, FAM24B, ANTXRL, TRABD2A, FBXO38, TIMM22, H2BC15, CREBZF, TPGS1, TAF13, SERHL2, SH2D4A, GORASP2,
RGS2, POFUT3, NDRG2, ADGRG6, NUDT15, ZNF843, CMKLR1, ABHD14A-ACY1, RASA2, MAGI3, POLR1E, SLC25A5, GNL3L, WDR36, EXOSC4, GDF5, MAF1, LGALS3, PGCKA1, CCDC179, SLAMF1, COG7, ZNF668, CETN2, TRPV2,
TRBV20OR9-2, POM121L2, GSDMB, PTTG1IP, UGCG, KDM1A, UBN2, TFF1, SSC4D, ALDH1B1, ZDHHC3, PDLIM1, ENDOG, GDPGP1, NHLRC2, ZNF275, NAXE, ZNF488, CLYBL, ELOA2, ATP6AP1, GATC, GLIPR1L2, RHOD, MS4A1,
FERRY3, ABHD17B, H2BC11, TUBG2, SGO1, ATP13A1, AKT2, HEATR5B, CCDC157, SLC67A2, XPO1, LEP, YJU2, GDPD5, APC, RNF222, MFHAS1, NKPD1, GFY, RACK1, ZNF350, SOST, BCL2A1, KCP, ECH1,
FIBCD1, SHISAL2A, ASH1L, TRAJ35, PHB1, ZNF674, CSE1L, MVK, TNNC2, LPIN1, CCDC191, PTPN21, BATF3, ZNF416, RPS15A, ZNF140, NPTN, SESN3, EIF4A2, POLR3B, UCHL1, B3GNT7, NIBAN2, CRABP1, SARAF,
MT1X, RPL30, EFNA4, WARS2, PXDC1, PKNOX2, CCDC24, TROAP, ANKRD45, RBP4, ABHD15, DNAJC4, ZNF579, CEACAM19, GPX3, ATP6V1E1, AGPAT2, PUS3, MAPK10, DDAH2, CDK5RAP1, PLP2, CCDC30, STK16, DNA2,
RHEBL1, TCN2, DYNC2I2, GAB1, RNASE7, APOBEC3C, MYADM, KIAA0232, INTS13, ZNHIT2, FANCG, RIOK1, CA12, FAM20A, ZNF783, HOXA11, F2RL1, UMODL1, TASOR, SAMD4A, PRTG, CRTC3, CYP4A11, TBC1D16, RGP1,
DTHD1, BLTP3B, KIAA2013, TRBV9, ATP6V0A4, LAS1L, RBM34, BACH1, GANAB, SESN2, DLL1, MYBL2, RPL6, APOBEC3H, TPRG1L, ATP5PO, HDHD2, PLXNC1, CBLN3, HOMER3, NUDT14, RASD2, EHHADH, PSMD1, FBXO25,
MSC, HHIP, RP9, ITK, CENPS-CORT, PFKL, RNF19A, GAS2L2, SAV1, ZMIZ1, CHD8, RRAGB, TOX2, HID1, PXDNL, HSPA12A, GIMAP6, CFAP126, HILPDA, OTUD7A, GTF2F1, SMARCC1, EEA1, HSD17B1, SET,
CELA2A, CD14, HMBS, RCC2, TAF8, ASGR1, SURF1, UBE4A, SRFBP1, ZSWIM2, TSPAN12, UNC5C, RECQL5, QKI, CDCA2, TRAK1, SPEF1, MMAB, C1orf50, ZNF35, WNK4, PSG5, SPRR1B, AGT, PRKACA,
TBCE, IARS1, ARIH2OS, EPPK1, KIF6, HYAL3, NOL7, SRSF8, TRGV1, TMEM268, CEP85L, EPM2A, CYP4F11, ATG4B, EIF2AK3, OGDHL, CADM4, PRCC, CD200, ZNF385A, TFPI, ERICH6B, KAT6A, USB1, ECHDC3,
HORMAD1, GSR, BRSK1, CNOT1, CENPL, UGGT2, CNDP2, HAPLN4, EVA1B, POLE3, APMAP, INTU, DAB2, WDR4, ACSBG1, ZRSR2, LRG1, CD28, UNC119, CLEC10A, SLC26A1, TFIP11, RSPH6A, GHRHR, NOX5,
NLGN2, UBE2F-SCLY, CNTFR, NOD1, LASP1NB, CYB561, RPS18, TAF1A, EIF4A3, SRSF1, TTC17, SNAPC4, MLXIPL, SPTBN1, KLHL35, GBX2, CBR4, TOE1, SERPINA10, CASP1, PDGFB, CBX3, GADD45GIP1, COX7A2, ANGPTL4,
NGRN, HEBP1, ELAVL4, ZC3H7A, FGFR1, SYS1, INKA2, ACP5, SHARPIN, PTCRA, MINDY1, CYP2U1, TRIM28, SLC41A2, ZFP64, TMEM164, NUP50, STAT6, NECTIN3, SERPINB9, CDKAL1, MYL11, VPS13A, ZFP2, PCDHGB7,
IGLV2-33, EIF2B1, SERTAD2, NDUFAF7, MROH2B, NCOA1, CSH2, ARAP3, EIF2S3, DAP, SLC25A3, DENND5B, DCLRE1A, OTX1, RMDN2, ST8SIA1, CDH23, RIMKLA, IFNL4, ATP5F1A, MXRA7, RIBC2, DAB1, ZNF75D, USP11,
CHST14, DENND4C, TMEM107, CHIT1, POU2F1, TYW2, FADD, CLPB, MARS2, PET100, ZNF69, BICDL1, TEF, KMT2E, UGT2B17, GPC1, PPP6R3, GRPEL1, MT-ND4, PCBP2, CCND3, TLE5, PDE3A, COQ4, GPR156,
FAM110A, TAP1, IDH3G, CENPW, ZNF576, SLC26A8, G6PD, CLCN4, RBM3, TTLL12, METTL15, EEF1AKMT4, SUV39H1, TSPAN16, PALS2, KIAA0513, ANKS3, PTBP3, FAM47E, PPP1R14B, SOWAHD, MTMR8, TRAV41, CNOT6L, GFI1B,
LIX1L, SOD1, ATP1B3, RIC8B, HAUS7, TMEM161B, UBE2T, DCUN1D5, EDN2, FOXL1, IGHV1-46, CLCN2, AMIGO2, ADORA2A, LASP1, SH3PXD2B, COXFA4, SNX30, ZNF536, GREM2, TMEM45A, PKDCC, LTF, ANKRD18B, TPD52L2,
SIRPB1, OMA1, SRA1, SLC71A1, SCD, MTMR2, ZNF709, SUSD6, RBM18, PEBP4, TMX1, PDIK1L, HELB, CALCB, ZMYM2, ARL6IP4, KCNG4, ADRB3, HIF1A, TLE6, PENK, ZNHIT1, RRM2B, SLC39A11, IGLV11-55,
TM4SF4, MAFG, UBE2N, DDHD1, TSN, TASOR2, SDHA, MYO15B, MFAP3, MRPS22, TRAM1, FTL, EPN3, VPS35, KIF2A, RAI14, CLEC20A, TSC2, RALGAPA2, SCGB2B2, TBC1D32, PDZD9, ERFE, DPCD, GRM8,
CCR3, IDNK, PKIB, C19orf53, AKR1C2, TEC, NEK11, SCGN, PCDH7, SHE, ABCG5, SRR, L3HYPDH, RAB33A, EPHA4, CCDC71, ZNF511, SDK2, STRN3, TUBB4B, PLEKHG2, TMEM138, RNF11, MALL, AASDH,
CERS2, RRP8, PRMT2IP, ALOX5AP, SLC60A2, EIF3L, KRT10-AS1, XRCC4, MARCHF9, RAP1GDS1, WDR25, TMTC1, SH3RF1, URGCP, FAM222A, MTFR2, ABCB7, AXDND1, ZBTB10, DOCK5, NLRP2, TRIM37, H2AC1, DNAI7, CCDC163,
SYNJ2, SMCR8, COL21A1, BRIP1, FXYD7, SEPTIN4, GGACT, DKK1, GSTK1, TNIP2, ARFGEF1, ABCC11, TMEM145, FHIP2A, SUSD5, MIPEP, ACOT8, PALM, TALDO1, LIMD2, ABHD4, MRPS9, CCDC126, ODAD2, BANP,
TMEM231, AP2A1, UQCRC1, ZNG1C, CTNNBIP1, FHOD1, KCNQ1, PDE9A, USP2, INPP5A, C9orf78, CELSR3, RNF34, TREX1, UBOX5, FGF9, OXSR1, TMEM127, SLC9A7, PRKCG, CEP162, PLS3, TTC9, TNKS2, FAM53C,
SLC1A4, ZNF384, ST6GALNAC4, ARHGEF39, NCKAP1, EPN1, IRF6, THAP11, ZNF107, USP46, AVPR2, BCL7A, GXYLT2, GCG, CCDC81, CES2, DPM3, ELAPOR2, CEP20, RPS10, SLC25A20, HS2ST1, IRAG2, SRP72, AGO2,
TRIM44, LTK, FCHSD1, PAFAH1B2, ZSWIM8, NYNRIN, NDUFB9, DMC1, ENDOD1, PIK3C2A, RP1, STARD3, GIT2, MANF, MATCAP2, ITSN2, ABCG4, RASGRP1, GPN3, OTUD7B, SH3BP4, CDKN2AIP, MTFP1, ARID4B, NELFA,
MARCKS, LAT, PLEKHF1, ARFRP1, KRTCAP2, RELT, EED, THAP9, ZMAT1, APH1B, GABRP, RTN4IP1, TDRD1, SERPINE2, TTBK2, TMEM59L, GABARAP, ELOVL6, METTL21A, SLC17A5, NFE2L1, SMC5, IER3IP1, TSC22D3, FAM216A,
CD72, EOLA2, CYTH2, FGF7, FRMD8, EMC2, DAPL1, ZSCAN23, TUBD1, SYNJ2BP, MTAP, FOXK1, TAF2, NIT2, ATAD5, H2AC4, PLEKHA3, CSRP1, PPIF, SEC22C, MPZL1, OIP5, HTR5A, SORBS1, KCTD21,
SPTLC1, GOLGA5, SIK2, SNX25, TUBE1, CGREF1, H1-4, CYP51A1, PDCL2, CALCRL, DNAJC18, RUBCN, ITPKC, TEDC2, C7orf57, DNAJC27, SPACA9, MAP3K9, PIP4P1, DMGDH, P2RX7, EHBP1L1, LDLRAD4, TSSC4, TGFBI,
UCN, CCDC28A, PARVG, NOX4, SPPL3, ZNF449, STAC, NTRK1, HNRNPD, METTL26, TENT5B, PMFBP1, DMRT1, CAMK2G, TAF6, TERF2, CYP2E1, CTIF, CYLD, ENDOV, RGS7, SLC52A2, ZNF814, KDM5A, FOXP4,
ZNF525, RTL9, FUNDC2, SPTBN2, DLGAP1, MRPL51, SREK1, LOC645967, FAM209A, SUN5, CLINT1, RPS26, SPINDOC, RNASEH2A, GALNT11, ZNF799, TMF1, LY6K, ERN1, FGGY, RXFP4, GPR158, NEURL2, ATF7IP2, CWC27,
RNF212B, EGLN2, MRPL1, C8orf82, KRT19, CSNK2A1, SCAMP5, HOXD1, KAT2B, AKTIP, ARMC6, BCKDHA, NPRL3, MAIP1, ZNF391, ERAL1, POLR1F, ADPRS, L3MBTL2, SCN1B, TNS2, MECOM, ZNF554, INSIG2, TLR4,
GON7, DMRT2, ACAD11, CCDC102A, PPP5C, DCPH1, LINGO4, ALDH8A1, POU4F1, MEF2C, TMEM82, SHANK2, PRKCD, VDAC3, ACACA, RNF31, NUS1, CCNT1, KLHDC2, RFX6, ATP10A, CDC40, FAXC, RAD51C, WEE1,
NUP107, PRR23A, RPS3, CXCL3, RHOJ, FLCN, PRSS3, BNC2, ERLN, MORC3, LHPP, CEP83, MIB1, HDAC5, HIGD2A, ZYG11B, ADRA1B, LIMS2, DYRK4, MSRB3, DYNLT1, SMIM10L2B, CHRNA6, C6orf120, ITGA8,
JRKL, ELF4, GCA, NHSL2, ZNF273, SCO1, MCM6, DHFR, ERBB4, PARP8, NUDT16L1, PCDHB7, PGAP4, CYP24A1, ZNF782, CCER1, AIP, PEG10, CHURC1, PRSS51, CDR2, SLC60A1, NECAB2, MBTD1, TRBV5-5,
ARL14EPL, UQCRH, RARS2, ZNF521, XKR7, SNRK, MYL6, CHKA, ZNF331, MBD3L1, SLC24A4, CXCL2, VPS45, MYT1L, FOXD1, OVOL1, SYN3, RGS12, AK9, ALDH1A3, GAS2, FNDC8, EFNB1, WARS1, REV1,
TTC1, TRIM66, KHDRBS3, TUT1, NUP188, CHN2, LTAP1, FXYD6, MSH3, GAS2L1, ACAD10, SGCZ, AKR1E2, ATP7B, SLC66A2, RFC5, ZNF366, UCK2, PTPN2, UCHL3, MED29, UMAD1, SERPINB5, FBRS, DDR2,
RPL35, TMED3, SMIM29, AJUBA, CAMK2D, ATP1A3, PLEKHO2, ZNF532, DIRAS3, RO60, TRAV9-2, PNOC, STOM, TAPBPL, GOLM1, RBFOX1, ITIH4, RYR2, ADIRF, ROBO1, BTG4, PDCD6, SKAP1, PSME1, DAZAP2,
S1PR4, TTL, ZNF543, SIRPA, TPBG, LUC7L3, VDAC2, RIN2, NDUFC2-KCTD14, TRAPPC2B, SFRP4, CD36, KCNMB1, PPP2R5E, DCBLD2, NOP56, KIAA0930, USP6NL, AQP1, PAAT, CCBE1, BTRC, PSMD12, MATR3, LPCAT1,
SF3A3, KCNH4, ADAR, UNKL, CA1, G3BP2, PRDM2, NR2F2, ALG10, NLN, PLEKHH2, SPESP1, MXD1, RBMS1, ATP8B4, CDK2, ZNF581, DNAJB14, C19orf12, GRAP2, SCRIB, MORN1, SCYL2, NFRKB, BRDT,
ABTB2, ABLIM2, SHROOM4, PCSK6, INTS1, AGPAT5, OSBPL6, ETV6, SF3B4, BCL2L13, PKMYT1, SP110, FAM227B, PRR12, ADD3, GZF1, CACNA1D, CA13, NAGPA, ACTR2, SNRPA, CCS, PTGR2, SRSF2, KRI1,
SYTL3, PFKFB1, ZNF491, NUMB, TTLL3, C3orf49, INSL6, DCUN1D3, CAMK2N1, ZFP36L2, ZNF600, KRT76, ATP8B3, IL1RN, MRPL35, MSMO1, ZMYND10, LIN7A, PSMG1, PLA2G2C, USP27X, ZNF544, RNF43, PTGER2, RNASE4,
IFITM1, CDIPT, PAX6, PLAC9, PLCD4, SOS1, FLNA, ICE1, RAD21L1, PTGES, MFAP3L, FBXO44, MSN, SIX1, APEX1, GPRIN3, TMEM65, NOC2L, SMIM7, EFNA5, CTDP1, TUSC1, MFF, RPS14, SLC44A2,
ZNHIT6, CYP4F2, TMEM59, SSTR5, KLHL24, HP1BP3, SUGCT, CDH15, MMD2, PTK2, SOX2, FHIT, GALNT10, DYNLRB1, TDRKH, TIGD1, FMO4, KIRREL1, SFXN5, PAPOLA, GOLT1B, ZNF567, SHCBP1, MTMR14, GABRE,
MEIOB, LRCH4, ZBTB33, GDAP2, SRGN, TIMM50, AHNAK2, THBD, TRAV8-1, VPS53, ZNF451, CGGBP1, DAAM2, DIP2C, NFATC4, BANF1, STXBP5, OSBPL1A, POGLUT2, SAP30, KLHL7, ANKS1B, WDR82, IL17RD, EXOC3,
DUSP4, RHOH, CDCA5, NFYC, ZSCAN30, MCIDAS, MED31, RNF114, POLR3K, PDLIM4, TAPT1, OSCAR, NOP58, RXRA, MFSD11, CENPA, RPF1, ITGA6, NCBP2L, PANX1, SOD2, SEMA3A, WBP1, MTA3, CLUH,
TTYH3, C1GALT1C1L, B3GNT2, TMEM255B, SIAH2, DRAP1, ZIC2, SLC9A8, IMPACT, DHX35, WDR5, C14orf39, ANKRD52, HGS, NLE1, MCUB, NAT16, ERVMER34-1, AP4E1, RNF7, RPL36A, IRF9, FAM168B, EML4, SENP8,
HMGN4, TIRAP, GPS2, ASTE1, GTPBP2, UBE2J1, SWT1, MPRIP, FAXDC2, RHNO1, SGCB, ANKRD53, SOS2, ADAT3, TAF10, BTK, PISD, CD48, PPFIA4, FBXO9, TRMO, ALPL, ME1, STX10, TSPAN6,
PICK1, CKAP4, ADGRB1, SLTM, PLOD2, NFIC, GABRB1, C1QTNF6, ZNF721, FAM181B, TTLL11, KIF3A, ZNF260, C19orf25, DGAT2, SMIM8, FOCAD, AHNAK, ORC6, ADAM22, NAALADL2, TNK2, WNT10B, FAM219B, BAZ2B,
KMT5B, CLASP2, UBR4, GRHL3, ZNF703, IGLV3-25, TMEM87A, NDUFAF1, SPC24, WDR31, PRSS23, LARS2, NR4A1, EFCAB11, CALM1, NKIRAS1, POLA1, HELQ, NVL, ARFGAP1, NDUFV3, HERC4, TMEM232, ACTR1A, DSC3,
LRIG3, ARL8A, ADGRG1, MOK, NUBPL, VPS36, MYL12B, DEGS1, PAM, RAET1L, MKRN1, GORASP1, FN1, TRPV1, CPA3, TBC1D17, EPG5, ISLR2, DISP2, MCPH1, ZDBF2, DSCAML1, GPHRA, SHROOM2, TAMM41,
EML3, CCT7, DDX19B, STARD4, CHRM1, ASB13, NUCB2, SCAI, NTAQ1, CYP4B1, UQCC4, SSNA1, SRM, EPPIN, ATG9B, YWHAB, EPB41L4A, RPL7, BHMT, IFIH1, ALDH3A1, LANCL3, MCRS1, CDK13, PABPC4,
S1PR2, MCCC1, FMNL3, COL12A1, SLC49A4, SNAP25, RPL10, SERBP1, FAM237A, KIF5C, YBEY, HIRIP3, RND3, UBE2B, STX6, KRTCAP3, OAZ2, DNPH1, HSD17B12, PRPF40A, WDR35, AFG2A, TACC3, WDHD1, ZNF114,
OSTM1, GPR6, WDR20, TDO2, OAF, PEX39, REXO5, IL17B, DCLRE1B, AKAP12, ATL2, ERAP1, KIAA1586, DOP1A, PADI1, CSAD, HTATIP2, BORCS8, AK5, KAT14, MMP25, CEP68, ACOX3, PDCD7, FAM222B,
NT5C2, MAN1A1, DAG1, TMEM181, CAB39, SCCPDH, GOLGA8B, GLMN, XPNPEP2, SS18L1, TNFRSF9, APCDD1L, ASIC1, ARB2A, PRDM13, EDARADD, PPP1R3C, IGF2BP3, JAZF1, SETD1B, HSP90AA1, XRCC1, TRAPPC12, CYP46A1, KLHL26,
LIPT2, PSMD4, DDIT4, RAP1GAP, TLCD3B, CSF3R, DEK, UBAC2, EPB41, LIMK2, HELZ2, PEX26, ZDHHC18, BCAR3, PC, JTB, FBXO46, E2F4, ASCC3, GXYLT1, ZBTB8B, PIAS1, CHCHD4, COMMD6, SRCAP,
HMCN2, RAD54B, KCNJ4, PEX16, SETD3, KRT8, PEX2, ZNF497, ENOPH1, GNPAT, ADGRE3, SENP5, ABHD12, TTLL1, XXYLT1, BATF, PRMT2, ROBO4, BASP1, ARHGEF37, CSTA, SVBP, NME7, LRP5, SPINK13,
SULT2B1, FXR2, ARHGAP21, LTBP4, MPC1, NF2, NT5DC3, IFI27L2, PGAM5, RUNX1, SNTA1, AGTPBP1, SGO2, NDP, FHDC1, BLOC1S2, ABLIM3, POLD4, DDI2, JUND, SERTAD3, COPRS, TSHZ1, SIRT3, STMN4,
ITPKA, PPP2CB, DNAJB12, PRSS27, CFH, PIK3C2B, CCAR2, SMAD2, PLCL2, TSHZ2, WSB2, MRPL55, NBPF15, RAD51AP1, LDOC1, SPA17, DBF4B, ZNF747, TNRC18, MANEA, ALG2, LCP1, C11orf96, STK31, FCHO1,
SETD6, ATF5, HGSNAT, ATP5MJ, NRROS, ELP2, GADD45A, GPR3, ZNF688, GCDH, YAE1, KIF16B, MCM7, SPAST, PIGA, FBXW2, BIN3, FIGNL2, ZNF280B, ANXA8L1, USP24, ZNF7, MBD6, IRF4, RHOT1,
MPZL3, PATZ1, NEMP1, CBX2, HEATR5A, VN1R2, SHOC2, PPARA, PGBD3, PRDM10, FZD6, ARMCX2, GAA, PEX6, KIF21A, WSCD1, MAT2A, PAK1IP1, MBD2, HMGCR, TRPS1, CREB3, PIR, EZR, RAB28,
LIN52, SPMIP4, STUB1, KCNMB3, MED12L, NMRAL1, OTUD1, VCP, HPS6, HDAC4, ANKRD13D, CDT1, POU6F2, PKNOX1, KXD1, FBF1, CIP2A, IGLV3-32, PSD3, EEF1D, OCIAD2, PRDM6, YPEL3, GOPC, PECAM1,
PCDHGB5, AHCY, MCM9, KLHDC8B, VARS1, CBLN2, MPHOSPH9, SHC2, CUX2, TMED9, NUP85, MECR, DNAJB1, DISP1, NUP214, LCA5, ARFIP2, CCN1, IFT20, RNF25, RNPEPL1, SFTPA1, ASH2L, CPSF4, TERT,
FAM194C, TINAGL1, RBM20, SLC12A4, COMMD2, EVPLL, SOCS2, SHOX2, SCP2, TGFA, TEX22, UBTD1, GNB5, POT1, ZNF816, LURAP1L, KIDINS220, KCND2, KEAP1, FHIP2B, PARS2, H2BC3, PYY, GPR137C, UFL1,
MYOCD, CCDC78, FITM2, ZDHHC20, CNTROB, U2SURP, APOA5, SNAPC2, EIF3M, USP45, SUDS3, SUPT6H, PHTF2, IFT22, ZDHHC14, VLDLR, CNTN5, ORMDL1, TMEM169, SH3GL2, UBE3B, KPNA6, CRTC1, RPL36A-HNRNPH2, ZNF792,
FAM149A, TMEM86A, PCNT, CDC23, CDV3, TMC6, POLR2F, DUSP13B, PLEKHG5, CCNI, INTS8, TMEM179B, ZNF823, TRBV5-7, MCU, S100A10, PNRC2, MNAT1, TP53INP1, ZNF398, IL1RAP, IL4R, ZNF34, RBMX, SORBS2,
STAP2, DNAJC5, PIK3CA, ORMDL3, CD6, SP7, ARHGAP22, SNPH, EPS15L1, DSC2, ZNF614, SEPTIN10, ARHGAP40, RIN3, ADAM30, ZFYVE27, RNF135, DNASE1L1, RERG, DTD1, ZNF708, FEZ2, N4BP2L1, RGS17, AIFM2,
CDIP1, CLNS1A, B3GLCT, RABEP1, RAB3GAP1, TICAM1, ACTR8, CRYBG1, PACS2, CYTIP, BRD1, SLC25A36, CDH17, TM2D3, ADAM15, STX16, LRP1, PTGR3, MED20, NOM1, RNF2, INPP5F, STK32B, ZFPL1, TRIM3,
PHTF1, ERC1, DLC1, SSBP2, LRRC37B, ZC3H6, CLBA1, STK36, COL23A1, CWF19L1, ANKRD9, VPS39, ZNF233, MRPL45, TNFAIP3, MISFA, LHFPL2, PTGS2, ANKDD1A, RYR3, TANGO6, ALDH6A1, FRG1, SLC9A6, DDR1,
SNAP23, PRR14L, SNRPN, SLC9A1, QTRT1, ZMYND19, SH2D6, SLC52A3, POMP, MAGOH, MFSD1, COL4A6, SPCS2, LRRD1, LDB1, DDX59, ARL4C, GLB1L, HS1BP3, TAF12, MSANTD1, SLC22A5, PDF, ZNF316, TBC1D8,
CAMSAP1, SERINC5, LHB, SESN1, UBQLN1, ADH7, CORIN, SLC38A4, SENP3, HDAC11, SND1, UBE3C, EID3, CLDN2, ACIN1, TSPAN19, PCYT2, TJAP1, ARID3A, KHDRBS1, ZEB2, WDR11, WAC, OGFOD1, ATG10
